# ZNF324 (zinc finger protein 324)

Organism: Homo sapiens
Source: ChEA3 tissue library, all tissues
Content: genes co-expressed with the factor in samples of this tissue

Co-expressed genes (300):
FZR1, ZNF446, TIGD5, ACP4, WFIKKN1, OR6L2P, MSLNL, RECQL4, GGCX, RTEL1-TNFRSF6B, DNASE1L2, P2RY11, E4F1, DMPK, CSNK1D, CIMAP1A, PEX39, RNF225, LENEP, RCE1, MAP3K12, AJM1, ZNF79, FSCN2, NTN3,
SPSB2, LRRC24, JMJD8, B3GALT4, KAZALD1, TAS1R3, ZNF276, MCCD1, CTB-60B18.10, AC004980.7, CIMAP1B, BEST1, GPR179, FOXD4L4, ARHGDIA, RAB11FIP3, EME2, RABL6, RXFP4, TRIM41, CTU2, IFFO1, HSD17B1P1, COX20, DNAAF8,
GSTT1, HEXIM1, RNF224, RAB26, MCRIP2, ST3GAL2, TMEM120B, TMEM184A, ANTKMT, ZNF646, GGA3, FREY1, RP11-69H7.2, TMC5, SLFNL1, BRICD5, KRT8P29, CGB7, SLC33A2, MFSD12, MLST8, HAGHL, MSH4, FOXD4L3, CFAP410,
MC1R, PAQR4, ARFGAP2, CBFA2T2, PRR25, ZNF629, KRT87P, ZSWIM4, GLI4, TEX2, PRSS53, PTGER1, IL17C, CICP16, CACTIN, CTD-2521M24.13, DOHH, SLC34A3, DNAH17, CSPG4P11, UFSP1, MRNIP, AC006014.8, RP11-551L14.7, CCDC57,
C8orf82, MZF1, ACTL11P, SLC9A5, METRN, P2RX2, TEDC2, ZNHIT2, SLC27A1, CDT1, TMPRSS9, LZTR1, DUS1L, RP11-152F13.13, LRFN4, TLCD1, SLC25A10, CA15P1, SURF6, FOXD4L1, SPHK2, ZNF831, KBTBD4, MPI, SLC35B2,
FDPSP8, MED16, RP5-935K16.2, RNF40, FBXL9P, RRP7A, RAB40C, ARMC7, ZBTB12, SENP3-EIF4A1, ZNF814, GLIS2, NQO2, QRFP, SPATA2L, HSD17B1, C11orf91, WDR24, ZBTB45, MST1, PPP1R35, CIAO3, DVL2, ZNF213, CHRNG,
RHOF, GMPPB, GIPC3, PTOV1, ACBD4, RPL15P4, EMG1, MAPK15, DRC9, CSPG4P10, ZNF687, MROH2A, LRWD1, PLEKHG6, NKPD1, TAF6L, PDF, FAM131A, POMZP3, FAAP100, C20orf204, LRRC14, PANO1, DBP, FLAD1,
TBL3, PGP, AMH, ARHGEF18, CCDC24, FRMD7, RHOBTB2, NSUN5P1, AVPR2, TLCD3A, FKBP6, ARHGAP39, PLCH2, MAMDC4, SMPD3, ZNF8-ERVK3-1, ASB6, RP4-816N1.8, RP11-216N14.5, SLC46A1, AC005488.11, NDUFB10, ZNF740, CUL9, IL9RP3,
SAMD11, KCTD13, KCNK7, TSSK5P, PHOX2A, SARM1, SEC14L2, HDAC10, SLC38A10, HCFC1R1, POM121C, DGCR8, GPS1, ZNF580, INPP5E, SLC16A11, SGSH, ARFRP1, POLR3H, CPTP, KLB, CARD14, ENPP7, IL3RA, AC145212.2,
HPDL, PPP1R26P1, VSTM5, PKMYT1, ARRDC1, SSR4P1, SETD1A, LCAT, TRIM52, MROH1, SLC10A5, RP11-22B23.2, GBX1, ARTN, ENOSF1, AP000721.4, DBNL, CTC-281F24.5, CHRNB2, VPS9D1, NAXE, VWA5B2, THAP7, SCML2P2, GRK6,
STK11, WASH6P, BRAT1, ZNF263, DXO, HGS, CUL7, SNF8, SLC25A35, NLE1, CCDC78, TSPAN31, BCRP2, TONSL, KRABD2, NAPRT, KAT8, RSPH6A, SPSB3, PYCR3, GRIN3B, TAF10, CTD-2550O8.5, RRP7BP, CBX8,
FOXM1, CIRBP, SLC50A1, CABLES2, SLC25A22, TFAP2A, SNX32, SCAND2P, WASH5P, CHRND, MBD3, NEIL1, PUS1, CAMTA2, PGAM5, SH3PXD2A, GPAA1, RP11-488L18.3, GPS2, ZDHHC11, IQCC, SLC68A1, VPS4A, SFXN2, RP11-266L9.6
